Molluscum contagiosum virus subtype 1 MC054L (gene: MC054L)
Homo sapiens, Enrichr library Virus-Host PPI P-HIPSTer 2020

Set type: human proteins that interact, or are predicted to interact, with a virus or viral protein
Resource: http://phipster.org/

Genes (26):
- ARHGEF4 (Rho guanine nucleotide exchange factor 4)
- ATM (ATM serine/threonine kinase)
- BAG3 (BAG cochaperone 3)
- BRCA1 (BRCA1 DNA repair associated)
- CD8A (CD8 subunit alpha)
- CDK2 (cyclin dependent kinase 2)
- CSNK2A1 (casein kinase 2 alpha 1)
- CTNNB1 (catenin beta 1)
- DIAPH1 (diaphanous related formin 1)
- EGFR (epidermal growth factor receptor)
- ESR1 (estrogen receptor 1)
- EZR (ezrin)
- FASLG (Fas ligand)
- FMNL1 (formin like 1)
- FN1 (fibronectin 1)
- GRB2 (growth factor receptor bound protein 2)
- GSK3B (glycogen synthase kinase 3 beta)
- PALLD (palladin, cytoskeletal associated protein)
- PFAS (phosphoribosylformylglycinamidine synthase)
- RAPH1 (Ras association (RalGDS/AF-6) and pleckstrin homology domains 1)
- SRC (SRC proto-oncogene, non-receptor tyrosine kinase)
- SRPK2 (SRSF protein kinase 2)
- STAT1 (signal transducer and activator of transcription 1)
- STAT3 (signal transducer and activator of transcription 3)
- VARS1 (valyl-tRNA synthetase 1)
- VCPIP1 (valosin containing protein interacting protein 1)
